Organism: Mus musculus
Source: miEAA, miRWalk Diseases mature

microRNAs (1):
- mmu-miR-132-3p

microRNA set: Liver Diseases
